# Langerhans cell, Skin, Melanoma

Organism: Homo sapiens
Source: CellMarker 2.0
Tissue: Skin
Condition: Melanoma

Marker genes (2):
- CD1A (CD1a molecule): experiment (PMID 32057296)
- CD207 (CD207 molecule): experiment (PMID 32057296)

Cell Ontology: CL:0000453
Papers: Functional heterogeneity of lymphocytic patterns in primary melanoma dissected through single-cell multiplexing. eLife 2020 (PMID 32057296)
